Sebaceous Adenoma
Homo sapiens, Harmonizome dataset DisGeNET Gene-Disease Associations

Link: https://www.disgenet.org/browser/0/1/0/C1368816
Set type: disease
Association: gene-disease associations curated from genetic association studies
Measurement: genetic association by data aggregation from genome-wide association and other genetic association studies

Genes (10):
- KRAS (KRas proto-oncogene, GTPase)
- KRT20 (keratin 20)
- MLH1 (mutL homolog 1)
- MSH2 (mutS homolog 2)
- MSH6 (mutS homolog 6)
- NRAS (NRAS proto-oncogene, GTPase)
- PMS2 (PMS1 homolog 2, mismatch repair system component)
- RAC1 (Rac family small GTPase 1)
- TLE1 (TLE family member 1, transcriptional corepressor)
- VIM (vimentin)
